# NONHSAG008539

Organism: Homo sapiens
Source: miEAA, NPInter mature

microRNAs (9):
hsa-miR-449b-3p, hsa-miR-1224-3p, hsa-miR-449a, hsa-miR-3129-5p, hsa-miR-34c-5p, hsa-miR-199b-5p, hsa-miR-34a-3p, hsa-miR-4500, hsa-miR-199a-5p
